Organism: Mus musculus
Source: miEAA, miRTarBase mature

microRNAs (3):
mmu-miR-301b-3p mmu-miR-26a-5p mmu-miR-425-5p

microRNA set: Sec63
